Organism: Mus musculus
Source: Gene Ontology annotations
Aspect: biological process
Evidence codes: IEA electronic annotation; IMP mutant phenotype; ISO sequence orthology; ISS sequence or structural similarity

Genes annotated directly (4):
- Pdgfb (platelet derived growth factor subunit B): involved in, IMP PMID:15084468
- F2rl1 (F2R like trypsin receptor 1): involved in, ISS; ISO; IEA
- Gja1 (gap junction protein, alpha 1): involved in, ISO
- Gas6 (growth arrest specific 6): involved in, ISS; ISO; IEA

GO term: positive regulation of glomerular filtration
Any process that activates or increases the frequency, rate or extent of glomerular filtration. Glomerular filtration is the process whereby blood is filtered by the glomerulus into the renal tubule.
Identifier: GO:0003104
Parent terms: is a regulation of glomerular filtration; is a positive regulation of multicellular organismal process
Regulates: positively regulates glomerular filtration
